Organism: Mus musculus
Source: TFLink, small- and large-scale evidence (part 1 of 2)

Targets (7006):
1110004F10Rik 1500011B03Rik 1700001O22Rik 1700010I14Rik 1700028K03Rik 1700029H14Rik 1700056E22Rik 1700064H15Rik 1700069L16Rik 1810024B03Rik 2010315B03Rik 2200002D01Rik 2210016L21Rik 2210418O10Rik 2310009B15Rik 2310022A10Rik 2410002F23Rik 2610008E11Rik 2610021A01Rik 2810021J22Rik 2810408A11Rik 4921504E06Rik 4930404H24Rik 4930447C04Rik 4930503L19Rik
4930519G04Rik 4930550C14Rik 4930558K02Rik 4931422A03Rik 4933406P04Rik 4933424G06Rik 4933427D14Rik 4933430I17Rik 6430550D23Rik 6820408C15Rik 9130213A22Rik A2m A330017A19Rik A530084C06Rik A730061H03Rik A830005F24Rik A930002H24Rik AA474408 AA986860 Aaas Aacs Aadat Aagab Aak1 Aamdc
Aar2 Aars1 Aars2 Aarsd1 Aasdhppt Aass Aatf Abat Abca14 Abca17 Abca2 Abca3 Abca5 Abca8b Abcb1b Abcb7 Abcb9 Abcc10 Abcc3 Abcc4 Abcc5 Abcd1 Abcd3 Abce1 Abcf2
Abcg2 Abhd10 Abhd12 Abhd13 Abhd14a Abhd14b Abhd17a Abhd17b Abhd17c Abhd18 Abhd8 Abi1 Abi2 Abitram Abl1 Ablim2 Ablim3 Abr Abraxas1 Abt1 Abtb1 Abtb2 Acaa2 Acaca Acad10
Acad11 Acad12 Acad8 Acad9 Acads Acadsb Acap3 Acat2 Acbd4 Acbd6 Acer2 Acer3 Ache Acin1 Acly Aco2 Acot11 Acot13 Acot7 Acot8 Acox3 Acp2 Acsf3 Acsl1 Acsl4
Acsl6 Acss1 Acss2 Actb Actg1 Actl6a Actl6b Actn3 Actr10 Actr1b Actr3 Acvr1 Acvr1c Acyp1 Adam10 Adam11 Adam15 Adam22 Adam23 Adam33 Adam8 Adamts14 Adamts17 Adamts19 Adamts8
Adamtsl5 Adap1 Adap2 Adar Adat1 Adck1 Adcy1 Adcyap1r1 Adgra1 Adgra2 Adgrb1 Adgrb3 Adgre5 Adgrl3 Adgrv1 Adh5 Adi1 Adipor2 Adk Adm2 Adnp Adnp2 Adpgk Adprh Adprhl1
Adprm Adprs Adra1b Adra2b Adsl Aen Afap1l1 Afap1l2 Aff1 Aff4 Afg1l Afg2a Afg3l1 Afmid Afp Agap1 Agap3 Agbl3 Agbl4 Agbl5 Agfg1 Aggf1 Agk Agl Ago1
Agpat1 Agpat3 Agpat5 Agps Agrn Agtpbp1 Agtrap Ahcy Ahcyl1 Ahcyl2 Ahdc1 Ahi1 Ahnak2 Ahrr Ahsa1 Aicda Aida Aif1l Aimp1 Aimp2 Aip Airim Ajuba Ak1 Ak2
Ak3 Ak4 Ak8 Akain1 Akap10 Akap12 Akap13 Akap5 Akap7 Akap8 Akirin1 Akr1c19 Akr7a5 Akt1 Akt1s1 Akt3 Aktip Alad Alcam Aldh16a1 Aldh1a3 Aldh2 Aldh4a1 Aldh5a1 Aldh6a1
Aldh7a1 Aldoart2 Aldoc Alg1 Alg11 Alg12 Alg13 Alg14 Alg2 Alg3 Alg5 Alg6 Alg8 Alg9 Alkbh1 Alkbh3 Alkbh4 Alkbh5 Alkbh8 Alms1 Aloxe3 Amacr Ambra1 Amd1 Amdhd1
Amdhd2 Amer2 Amer3 Amfr Amhr2 Ammecr1 Amn1 Amotl1 Amph Amt Amz2 Anapc1 Anapc10 Anapc15 Anapc16 Anapc2 Anapc7 Angel1 Ank Ank1 Ank2 Ankef1 Ankhd1 Ankle2 Ankra2
Ankrd10 Ankrd12 Ankrd13b Ankrd13c Ankrd17 Ankrd24 Ankrd26 Ankrd27 Ankrd29 Ankrd35 Ankrd37 Ankrd39 Ankrd40 Ankrd44 Ankrd45 Ankrd46 Ankrd50 Ankrd52 Ankrd60 Ankrd9 Anln Ano4 Ano6 Anp32a Anp32e
Anxa11 Anxa2 Anxa2r2 Aox3 Ap1b1 Ap1g1 Ap1m1 Ap1s2 Ap2a1 Ap2b1 Ap2m1 Ap2s1 Ap3b1 Ap3m1 Ap3m2 Ap3s1 Ap3s2 Ap4b1 Ap4e1 Ap4m1 Ap5m1 Ap5s1 Ap5z1 Apaf1 Apba1
Apba2 Apbb1 Apbb2 Apbb3 Apc Apela Apex1 Aph1a Aph1b Aph1c Apip Aplp1 Aplp2 Apmap Apobec3 Apod Apoe Apool App Appl2 Aqp11 Arap1 Arap2 Arb2a Arc
Arcn1 Arf1 Arf2 Arf4 Arfgap1 Arfgap3 Arfip1 Arfip2 Arglu1 Arhgap10 Arhgap11a Arhgap22 Arhgap28 Arhgap29 Arhgap39 Arhgap44 Arhgdia Arhgef1 Arhgef10l Arhgef11 Arhgef16 Arhgef17 Arhgef18 Arhgef2 Arhgef26
Arhgef37 Arhgef4 Arhgef7 Arid1a Arid1b Arid3a Arid3b Arid4b Ark2n Arl1 Arl14ep Arl16 Arl2 Arl2bp Arl3 Arl4c Arl5a Arl5b Arl6 Arl6ip6 Arl8a Armc1 Armc10 Armc2 Armc3
Armc5 Armc8 Armh3 Arpc2 Arpc3 Arpc4 Arpc5 Arpp19 Arpp21 Arrb2 Arrdc1 Arrdc3 Arsa Arsg Arsk Arvcf Asah1 Asap1 Asap2 Asb13 Asb15 Asb3 Asb6 Asb7 Ascc1
Ascc2 Ascc3 Ascl4 Asf1b Asgr1 Ash1l Ash2l Asic3 Asns Asnsd1 Aspa Asphd1 Asphd2 Aspm Aspscr1 Asrgl1 Astl Atad1 Atad2b Atad5 Atat1 Atf1 Atf2 Atf5 Atf6
Atf6b Atf7ip Atf7ip2 Atg10 Atg12 Atg13 Atg14 Atg16l1 Atg2a Atg4a Atg4b Atg4c Atg4d Atg7 Atg9b Atic Atl2 Atl3 Atm Atmin Atn1 Atosa Atox1 Atp11a Atp13a1
Atp13a2 Atp1b3 Atp2a2 Atp2b1 Atp2b4 Atp5f1b Atp5f1c Atp5f1e Atp5if1 Atp5mc1 Atp5mc2 Atp5mc3 Atp5me Atp5mj Atp5mk Atp5pb Atp5pd Atp5pf Atp6v0a1 Atp6v0d1 Atp6v1b2 Atp6v1c1 Atp6v1e1 Atp6v1g2 Atp7a
Atp7b Atp8a1 Atp8b1 Atp8b2 Atpaf1 Atpaf2 Atpsckmt Atr Atrip Atrn Atxn10 Atxn2 Atxn2l Atxn7l1 Atxn7l3 Atxn7l3b AU040320 AU041133 Auh Aup1 Aurka Aurkaip1 Auts2 Avpi1 AW554918
AY074887 Azi2 Azin1 B2m B3galnt1 B3galnt2 B3galt6 B3gat1 B3gnt2 B3gnt7 B4galnt1 B4galnt3 B4galt1 B4galt3 B4galt6 B4gat1 B9d1 B9d2 Babam2 Bace2 Bach2 Bad Bag1 Bag2 Bag3
Bak1 Bambi Banp Bap1 Barhl1 Basp1 Baz2b BB014433 Bbc3 Bbip1 Bbof1 Bbs1 Bbs10 BC034090 Bcam Bcap29 Bcap31 Bcar3 Bcas2 Bcdin3d Bche Bckdhb Bckdk Bcl10 Bcl2
Bcl2l1 Bcl2l12 Bcl2l13 Bcl6 Bcl7c Bcl9 Bclaf1 Bclaf3 Bcs1l Bdh2 Bdnf Bdp1 Becn1 Begain Bend5 Best1 Bet1 Bfsp1 Bicd1 Bicd2 Bicdl1 Bicdl2 Bid Bik Bin3
Birc2 Birc3 Birc6 Bivm Blcap Blmh Bloc1s1 Bloc1s5 Bloc1s6 Bltp1 Blvra Bmp2 Bmp2k Bmp7 Bmp8a Bmp8b Bms1 Bnc1 Bnc2 Bnip1 Bnip3 Bnip3l Bod1 Bod1l Bola2
Bola3 Boll Bop1 Borcs7 Borcs8 Bpnt1 Bpnt2 Bptf Brap Brca1 Brca2 Brcc3 Brd10 Brd4 Brd7 Brd9 Brf1 Brf2 Bri3 Brinp2 Brinp3 Brk1 Brme1 Brms1 Brox
Brpf1 Brpf3 Brwd1 Bscl2 Bsdc1 Bspry Bst2 Bsx Btbd16 Btbd18 Btbd19 Btbd2 Btbd8 Btbd9 Btf3 Btf3l4 Btg1 Btg3 Bub1 Bub1b Bud13 Bud23 Bysl C1d C1galt1
C1qa C1qbp C1ql1 C1ql4 C1rb C1rl C2cd2 C2cd2l C2cd3 C730034F03Rik C8g Ca10 Ca12 Ca13 Ca2 Ca3 Ca7 Caap1 Cab39 Cab39l Cabcoco1 Cabin1 Cabp1 Cabyr Cacna1b
Cacna1h Cacna2d1 Cacnb3 Cacnb4 Cacng2 Cacng3 Cad Cadps2 Cage1 Calb1 Calb2 Calcoco1 Calcoco2 Calcr Calhm5 Calm1 Calm2 Calm3 Calr Calr3 Camk2d Camkk1 Camkv Caml Camsap2
Camta1 Cant1 Canx Capn1 Capn2 Caprin1 Caprin2 Capza1 Capzb Card10 Card19 Carf Carm1 Carmil1 Carnmt1 Cartpt Caskin2 Casp3 Casp8ap2 Castor2 Casz1 Cavin1 Cbfa2t2 Cbfa2t3 Cbfb
Cblc Cbll1 Cbln1 Cbln3 Cbr1 Cbs Cbx5 Cbx7 Cby1 Cc2d1a Cc2d1b Ccar2 Ccbe1 Ccdc102a Ccdc107 Ccdc116 Ccdc12 Ccdc122 Ccdc124 Ccdc127 Ccdc13 Ccdc134 Ccdc136 Ccdc137 Ccdc14
Ccdc141 Ccdc146 Ccdc15 Ccdc157 Ccdc158 Ccdc163 Ccdc167 Ccdc17 Ccdc171 Ccdc174 Ccdc28a Ccdc3 Ccdc30 Ccdc34 Ccdc38 Ccdc40 Ccdc50 Ccdc59 Ccdc6 Ccdc60 Ccdc62 Ccdc63 Ccdc66 Ccdc69 Ccdc71
Ccdc73 Ccdc74a Ccdc77 Ccdc82 Ccdc83 Ccdc85b Ccdc85c Ccdc86 Ccdc88a Ccdc88c Ccdc9 Ccdc90b Ccdc91 Ccdc92 Ccdc92b Ccdc93 Ccdc97 Ccl25 Ccm2 Ccn2 Ccna2 Ccnc Ccnd3 Ccne2 Ccnf
Ccng2 Ccnh Ccni Ccnk Ccno Ccnq Ccnt2 Ccny Ccp110 Ccpg1 Ccsap Ccser1 Ccser2 Cct3 Cct5 Cct7 Ccz1 Cd109 Cd164 Cd164l2 Cd1d1 Cd22 Cd244a Cd24a Cd2bp2
Cd46 Cd47 Cd55 Cd59b Cd81 Cd9 Cda Cdadc1 Cdan1 Cdc123 Cdc14b Cdc16 Cdc25a Cdc25c Cdc26 Cdc37 Cdc42bpa Cdc42bpb Cdc42ep2 Cdc42ep3 Cdc42se1 Cdc42se2 Cdc45 Cdc50a Cdc5l
Cdc6 Cdc7 Cdc73 Cdca2 Cdca4 Cdca7l Cdca8 Cdh1 Cdh10 Cdh15 Cdh24 Cdh4 Cdh6 Cdin1 Cdip1 Cdipt Cdiptos Cdk10 Cdk13 Cdk17 Cdk18 Cdk20 Cdk2ap1 Cdk5 Cdk5r1
Cdk5rap1 Cdk5rap2 Cdk5rap3 Cdk6 Cdk7 Cdk8 Cdkl1 Cdkl2 Cdkl4 Cdkn1a Cdkn2c Cdkn2d Cdkn3 Cdnf Cdpf1 Cdr2l Cds1 Cdt1 Cdyl Cebpg Cebpz Cebpzos Cecr2 Celf1 Celf2
Celf3 Celf4 Celf5 Celf6 Celsr1 Celsr2 Celsr3 Cemip Cenatac Cenpa Cenpb Cenpe Cenpf Cenpk Cenpl Cenpm Cenpn Cenpo Cenpq Cenps Cenpu Cenpv Cenpw Cep104 Cep120
Cep126 Cep131 Cep135 Cep162 Cep164 Cep170 Cep19 Cep20 Cep250 Cep290 Cep350 Cep44 Cep55 Cep57 Cep57l1 Cep70 Cep72 Cep76 Cep78 Cep83 Cep85 Cep95 Cep97 Cept1 Cercam
Cerk Cerkl Cers1 Cers2 Cers4 Cers5 Cetn4 Cfap126 Cfap20 Cfap206 Cfap210 Cfap251 Cfap298 Cfap299 Cfap300 Cfap36 Cfap410 Cfap44 Cfap45 Cfap46 Cfap52 Cfap54 Cfap57 Cfap58 Cfap61
Cfap65 Cfap69 Cfap74 Cfap91 Cfap97 Cfap97d1 Cfl2 Cflar Cgn Cgnl1 Chac1 Chac2 Chadl Chaf1a Chaf1b Champ1 Chchd1 Chchd2 Chchd2l2 Chchd3 Chchd6 Chd1 Chd1l Chd2 Chd3
Chd7 Chdh Chek1 Chfr Chi3l1 Chic1 Chic2 Chkb Chmp1a Chmp3 Chmp4b Chmp5 Chmp6 Chn1 Chn2 Chordc1 Chp1 Chpf Chpf2 Chpt1 Chrd Chrdl2 Chrna3 Chrna4 Chrna7
Chst10 Chst2 Chst3 Chst8 Chsy1 Chtf8 Chtop Chuk Churc1 Ciao2b Ciao3 Ciapin1 Ciart Cib1 Cibar1 Cic Cilk1 Cimap2 Cimip5 Cinp Cip2a Cirbp Cirsr Cited2 Ciz1
Ckap2 Ckap2l Ckap5 Ckmt1 Cks2 Clasp1 Clasrp Clba1 Clcc1 Clcn3 Clcn4 Clcn6 Clcn7 Cldn12 Cldnd1 Clec2l Clec4g Clgn Clhc1 Clint1 Clip1 Clip2 Clk1 Cln3 Cln6
Cln8 Clock Clptm1 Clptm1l Clpx Clspn Clstn1 Clta Cltc Clu Cmas Cmc2 Cmc4 Cmip Cmss1 Cmtm1 Cmtm4 Cmtm6 Cmtr1 Cmya5 CN725425 Cnbd2 Cnep1r1 Cnga3 Cnih3
Cnih4 Cnksr1 Cnn3 Cnnm3 Cnnm4 Cnot1 Cnot10 Cnot11 Cnot12 Cnot2 Cnot3 Cnot4 Cnot6l Cnot7 Cnot9 Cnppd1 Cnpy3 Cnpy4 Cnst Cntfr Cntln Cntnap2 Cntnap3 Cntnap5a Cntnap5b
Cntnap5c Cntrl Coa4 Coa5 Coa7 Coasy Cobll1 Cog2 Cog3 Cog4 Cog5 Cog7 Cog8 Coil Col13a1 Col1a1 Col6a2 Col8a2 Colec12 Commd1 Commd10 Commd2 Commd4 Commd5 Commd6
Commd9 Comp Comtd1 Cop1 Copb1 Cope Copg2 Coprs Cops5 Cops7b Cops8 Coq10b Coq2 Coq5 Coq6 Coq8b Coq9 Coro1a Coro1b Cotl1 Cox10 Cox11 Cox15 Cox16 Cox17
Cox18 Cox19 Cox5a Cox5b Cox5b-ps Cox6b1 Cox6c Cox7a2 Cox7c Cox8a Cox8c Coxfa4 Coxfa4l3 Cpap Cpd Cpe Cpeb2 Cped1 Cplane1 Cplx3 Cpne1 Cpne4 Cpne5 Cpne8 Cpne9
Cpped1 Cpsf1 Cpsf2 Cpsf3 Cpsf4 Cpsf4l Cpsf7 Cpt1c Cpt2 Cptp Cpz Cr1l Crabp1 Cracd Cracdl Crat Crb2 Crbn Creb3l2 Crebl2 Crebrf Crebzf Creld2 Crem Crip1
Crip2 Crnkl1 Crocc Crot Crtc2 Crtc3 Cryba2 Crybg1 Crybg2 Crygd Crygn Cryzl2 Cs Csgalnact2 Csk Csnk1a1 Csnk1d Csnk1e Csnk1g2 Csnk1g3 Csnk2a2 Cspg5 Cspp1 Csrnp2 Csrnp3
Csrp1 Csrp2 Cst3 Cstb Cstdc2 Cstf1 Ctbp1 Ctbp2 Ctbs Ctc1 Ctcf Ctdnep1 Cth Ctif Ctnna2 Ctnna3 Ctnnal1 Ctnnb1 Ctnnd1 Ctnnd2 Ctr9 Ctsb Ctsc Ctsd Ctsl
Ctsz Cttnbp2nl Ctu1 Ctu2 Ctxn2 Ctxnd1 Cuedc1 Cuedc2 Cul1 Cul2 Cul4a Cul5 Cul9 Cuta Cux1 Cux2 Cwc15 Cwc22 Cwc25 Cwf19l1 Cwf19l2 Cx3cl1 Cxadr Cxcl3 Cxxc1
Cxxc4 Cyb561 Cyb561a3 Cyb561d1 Cyb561d2 Cyb5b Cyb5d1 Cyb5r1 Cyb5r4 Cyb5rl Cybc1 Cycs Cyfip1 Cyfip2 Cyhr1 Cyp20a1 Cyp21a1 Cyp24a1 Cyp2j6 Cyp2r1 Cyp2w1 Cyp39a1 Cyp4f13 Cyp4v3 Cyp51
Cyp7b1 Cyren Cyria Cyrib Cys1 Cyth2 Cyth3 D130043K22Rik D1Pas1 D3Ertd751e D630036H23Rik D630045J12Rik D7Ertd443e D8Ertd738e D930020B18Rik D930048N14Rik Daam1 Dab2 Dab2ip Dact1 Dag1 Dand5 Dap Dap3 Dapk1
Dapk2 Dapk3 Dapp1 Daw1 Dazap1 Dbil5 Dbr1 Dbt Dcaf1 Dcaf10 Dcaf11 Dcaf12 Dcaf13 Dcaf15 Dcaf6 Dcaf7 Dcaf8 Dcakd Dcbld1 Dcbld2 Dcdc2a Dclk1 Dclre1b Dcp1a Dcp1b
Dcph1 Dctn4 Dctn5 Dctn6 Dcun1d3 Dcun1d4 Dcun1d5 Dda1 Ddah1 Ddah2 Ddb2 Ddias Ddost Ddr1 Ddrgk1 Ddt Ddx1 Ddx10 Ddx11 Ddx18 Ddx19a Ddx20 Ddx21 Ddx23 Ddx27
Ddx31 Ddx39a Ddx4 Ddx41 Ddx47 Ddx49 Ddx51 Ddx52 Ddx54 Ddx56 Ddx6 Deaf1 Decr1 Decr2 Dedd Def6 Def8 Defb52 Degs1 Dek Dele1 Dennd1a Dennd2b Dennd2c Dennd3
Dennd4a Dennd4b Dennd5a Dennd5b Dennd6a Denr Deptor Derl1 Derl2 Derpc Desi1 Desi2 Det1 Dffb Dgat1 Dgat2 Dgcr6 Dgkb Dgke Dgki Dgkz Dguok Dhcr7 Dhdds Dhfr
Dhodh Dhrs1 Dhrs13 Dhrs4 Dhrs7 Dhx16 Dhx29 Dhx30 Dhx32 Dhx33 Dhx37 Dhx38 Dhx40 Dhx8 Dhx9 Diablo Diaph1 Diaph3 Dicer1 Dimt1 Dio3 Dip2a Dip2c Dipk2a Dis3l
Disc1 Disp1 Disp2 Disp3 Dkc1 Dlc1 Dlec1 Dlg1 Dlg5 Dlgap1 Dlgap4 Dlgap5 Dlk1 Dlx1 Dlx2 Dlx4 Dmac2 Dmap1 Dmbx1 Dmrt1 Dmtf1 Dmxl1 Dmxl2 Dna2 Dnaaf1
Dnaaf10 Dnaaf11 Dnaaf19 Dnaaf4 Dnaaf5 Dnaaf6 Dnah11 Dnah17 Dnah6 Dnah7a Dnai1 Dnai2 Dnai4 Dnaja1 Dnaja4 Dnajb11 Dnajb12 Dnajb14 Dnajb2 Dnajb3 Dnajb4 Dnajb6 Dnajb9 Dnajc11 Dnajc17
Dnajc18 Dnajc19 Dnajc2 Dnajc22 Dnajc24 Dnajc25 Dnajc30 Dnajc5 Dnajc8 Dnajc9 Dnal1 Dnali1 Dnase2a Dner Dnhd1 Dnlz Dnm1 Dnmt3a Dnph1 Dnttip2 Dock10 Dock3 Dock5 Dock6 Dock7
Dock9 Dohh Dok4 Dok7 Dolk Dop1a Dot1l Dpagt1 Dpcd Dpep3 Dpf2 Dph1 Dph3 Dph6 Dph7 Dpm1 Dpm2 Dpm3 Dpp3 Dpp6 Dpp9 Dpy19l1 Dpy19l3 Dpy19l4 Dpy30
Dpyd Dpysl2 Dpysl3 Dr1 Dram1 Dram2 Drap1 Drc10 Drc11 Drc2 Drc3 Drd1 Drd2 Drd4 Drg1 Drg2 Drgx Dscc1 Dsel Dsg2 Dst Dstyk Dtd1 Dtd2 Dtl
Dtnb Dtnbp1 Dtwd1 Dtwd2 Dtx2 Dtymk Dus1l Dus2 Dus4l Dusp1 Dusp10 Dusp12 Dusp16 Dusp18 Dusp2 Dusp23 Dusp26 Dusp28 Dusp3 Dusp4 Dusp5 Dut Dux Dvl3 Dym
Dync1i1 Dync1i2 Dync1li2 Dync2h1 Dync2i1 Dync2li1 Dynll1 Dynll2 Dynlrb2 Dynlt1 Dynlt2b Dyrk1a Dyrk1b Dyrk3 Dysf Dzip1l Dzip3 E130114P18Rik E130208F15Rik E2f2 E2f3 E2f4 E2f5 E2f6 E2f8
Eaf1 Eaf2 Eapp Ears2 Ebag9 Ebf4 Ebna1bp2 Ebpl Ecd Ece1 Ece2 Ecel1 Ech1 Echdc1 Echdc3 Echs1 Eci1 Ecrg4 Ect2 Ect2l Edc4 Edem1 Edem3 Ednra Eef1a1
Eef1akmt2 Eef1akmt3 Eef1akmt4 Eef1b2 Eef1d Eef1g Eef2 Eef2k Efcab11 Efcab12 Efcab14 Efhc1 Efl1 Efna2 Efna4 Efr3a Efs Eftud2 Egf Egln1 Egln2 Egln3 Ehbp1 Ehd1 Ehd2
Ehd3 Ehmt1 Ei24 Eid2 Eif1 Eif1a Eif1ax Eif1b Eif2a Eif2ak1 Eif2ak4 Eif2b1 Eif2b3 Eif2b4 Eif2b5 Eif2d Eif2s1 Eif3a Eif3b Eif3c Eif3e Eif3g Eif3h Eif3i Eif3k
Eif4a2 Eif4a3 Eif4e2 Eif4e3 Eif4ebp2 Eif4g1 Eif4g2 Eif5 Eif5a Eif5a2 Elac1 Elapor1 Elapor2 Elavl4 Elf1 Elf2 Elf3 Elf4 Elf5 Elk3 Ell3 Elmo1 Elmo2 Elmo3 Elmod1
Elmod2 Elmod3 Eloc Elovl2 Elovl4 Elovl6 Elovl7 Elp1 Elp4 Elp5 Emc1 Emc2 Emc4 Emc7 Emc9 Emd Eme1 Eml1 Eml3 Eml6 Emsy Emx2 Enah Enc1 Endov
Engase Enkd1 Enkur Eno1 Eno3 Enoph1 Enox1 Enpp3 Enpp4 Entpd1 Entpd3 Entpd5 Entpd6 Entpd7 Entr1 Entrep2 Entrep3 Eogt Eomes Ep400 Epb41l1 Epb41l2 Epb41l3 Epb41l4a Epb41l4b
Epb41l5 Epc1 Epdr1 Epg5 Epha10 Epha3 Epha5 Ephb3 Ephb4 Ephb6 Ephx4 Epm2a Epm2aip1 Epn1 Epo Eprs1 Eps15 Eps15l1 Erbb3 Erbin Erc1 Erc2 Ercc1 Ercc2 Ercc6
Ercc8 Erfe Erg28 Ergic1 Ergic3 Erich2 Erlec1 Erlin1 Erlin2 Ermp1 Ero1b Erp29 Errfi1 Esco1 Esco2 Esd Espl1 Espn Esr2 Esrp1 Esrp2 Esrra Ess2 Esyt1 Esyt2
Esyt3 Etf1 Etfa Etfdh Etl4 Ets1 Ets2 Etv1 Etv4 Etv6 Eva1c Evi5 Evi5l Exd1 Exo1 Exoc1 Exoc2 Exoc3 Exoc4 Exoc5 Exoc6 Exoc6b Exoc7 Exog Exosc1
Exosc10 Exosc2 Exosc3 Exosc5 Exosc7 Exosc8 Ext1 Ext2 Extl3 Eya1 Eya3 Ezh1 Ezr F2r Fa2h Faah Faap100 Faap20 Fads1 Faf1 Faf2 Fahd1 Faim Fam110a Fam110b
Fam114a1 Fam114a2 Fam120a Fam120b Fam120c Fam124a Fam131a Fam133b Fam135a Fam13b Fam149a Fam149b Fam161a Fam161b Fam163b Fam167a Fam167b Fam168a Fam171a1 Fam171a2 Fam171b Fam174a Fam178b Fam181b Fam184a
Fam187b Fam193a Fam217b Fam219a Fam219b Fam221a Fam222b Fam227a Fam227b Fam228b Fam229b Fam234a Fam241a Fam241b Fam3c Fam43a Fam53a Fam53b Fam53c Fam76a Fam76b Fam81a Fam89a Fam8a1 Fam91a1
Fam98c Fan1 Fancc Fance Fancl Fancm Fank1 Far1 Farp1 Farsa Farsb Fasn Fastkd2 Fastkd5 Fbf1 Fbl Fblim1 Fbll1 Fbln1 Fbrsl1 Fbxl12 Fbxl13 Fbxl14 Fbxl16 Fbxl17
Fbxl18 Fbxl19 Fbxl20 Fbxl3 Fbxl6 Fbxl9 Fbxo11 Fbxo15 Fbxo21 Fbxo22 Fbxo25 Fbxo3 Fbxo31 Fbxo32 Fbxo33 Fbxo34 Fbxo36 Fbxo38 Fbxo39 Fbxo43 Fbxo46 Fbxo47 Fbxo5 Fbxo7 Fbxo8
Fbxo9 Fbxw11 Fbxw17 Fbxw2 Fbxw4 Fbxw5 Fbxw7 Fbxw8 Fcho1 Fcsk Fdft1 Fdps Fech Fem1a Fem1b Fer Fermt2 Ferry3 Fez1 Fgd4 Fgf10 Fgf15 Fgf4 Fgfr1 Fgfr1op2
Fgfr2 Fhdc1 Fhip1b Fhip2a Fhip2b Fhl2 Fhl3 Fhl4 Fibp Ficd Fign Fignl1 Filip1l Fimp1 Fip1l1 Fis1 Fitm2 Fiz1 Fkbp15 Fkbp1a Fkbp1b Fkbp2 Fkbp3 Fkbp4 Fkbp5
Fkbp8 Fkbp9 Flcn Flnb Flot1 Flrt2 Flrt3 Flt3l Flvcr1 Flywch1 Fmc1 Fmn1 Fmnl1 Fmr1 Fnbp1 Fndc11 Fnip1 Fnip2 Fntb Focad Folr1 Fosb Fosl2 Foxd1 Foxd2
Foxe3 Foxi3 Foxj1 Foxk1 Foxk2 Foxm1 Foxn2 Foxn3 Foxo6 Foxp1 Foxp2 Foxr1 Foxred1 Foxred2 Foxs1 Fpgs Fpgt Fra10ac1 Frat1 Frat2 Frg1 Frmd4a Frmd5 Frmd6 Frmpd1
Frs3 Fry Fryl Fscn1 Fstl3 Fstl5 Fth1 Fto Ftsj3 Fubp1 Fuca1 Fundc1 Fuom Furin Fus Fut10 Fut8 Fut9 Fyn Fzd2 Fzd3 Fzd6 Fzd9 Fzr1 G2e3
G3bp1 G3bp2 G430095P16Rik Gab2 Gabarapl1 Gabbr1 Gabpa Gabpb2 Gabra4 Gabra5 Gabrb1 Gabrb3 Gabrg3 Gad1 Gad2 Gadd45a Gadd45g Gadd45gip1 Gak Gale Galk2 Galns Galnt10 Galnt11 Galnt12
Galnt14 Galnt2 Galr3 Galt Gamt Gan Ganab Ganc Gap43 Gapvd1 Gar1 Garem1 Garre1 Gars1 Gart Gas2 Gas7 Gask1a Gata3un Gatad1 Gatad2a Gatad2b Gatb Gatc Gatd3a
Gba1 Gba2 Gbe1 Gbx1 Gbx2 Gcat Gcc1 Gcc2 Gchfr Gclc Gclm Gcn1 Gda Gdap1 Gdf1 Gdi1 Gdpd3 Gdpgp1 Gemin4 Get1 Get4 Gfap Gfer Gfi1b Gfm1
Gfm2 Gfod1 Gfod2 Gfpt1 Gfpt2 Gfra4 Gfus Gga2 Ggct Ggnbp1 Ggps1 Ggt7 Ghdc Ghitm Ghr Ghsr Gid4 Gin1 Ginm1 Gins1 Gins2 Gins3 Gins4 Gipc1 Gipc2
Git2 Gja4 Gjb4 Gjb5 Gjd2 Gk Gk5 Gkap1 Glb1 Glcci1 Glce Gldn Gle1 Glg1 Glis1 Glis2 Glmn Glod4 Glp1r Glra1 Glra2 Glra3 Glrb Glrx2 Glrx5
Gls Gls2 Glt1d1 Glud1 Glul Glyr1 Gm10406 Gm10549 Gm10644 Gm10715 Gm10717 Gm10718 Gm10719 Gm10720 Gm10722 Gm10840 Gm10964 Gm11042 Gm11168 Gm11992 Gm14393 Gm14401 Gm17349 Gm17535 Gm20390
Gm20431 Gm20449 Gm20458 Gm20503 Gm20517 Gm20695 Gm20696 Gm20715 Gm21411 Gm21738 Gm21969 Gm21974 Gm21981 Gm21985 Gm21992 Gm2381 Gm266 Gm26938 Gm26965 Gm28036 Gm28042 Gm28539 Gm29394 Gm29427 Gm29609
Gm3336 Gm3604 Gm3625 Gm37988 Gm42688 Gm43720 Gm43738 Gm44503 Gm49486 Gm5113 Gm5134 Gm5141 Gm527 Gm5447 Gm5475 Gm5617 Gm7008 Gm8369 Gm973 Gm9776 Gm9903 Gm9925 Gm9936 Gm9945 Gm9978
Gmeb1 Gmeb2 Gmfb Gmfg Gmnn Gmppa Gna12 Gna13 Gnai2 Gnai3 Gnas Gnaz Gnb1 Gnb2 Gne Gng10 Gng12 Gng2 Gng5 Gng7 Gngt2 Gnl2 Gnpda1 Gns Golga1
Golga3 Golga4 Golga5 Golga7 Golgb1 Golm2 Golph3 Golph3l Gopc Gorasp1 Gorasp2 Gosr1 Got1 Got2 Gpaa1 Gpalpp1 Gpam Gpat4 Gpatch1 Gpatch11 Gpatch2 Gpatch2l Gpatch3 Gpatch8 Gpbp1
Gpc1 Gpc2 Gpc4 Gpc5 Gpd2 Gphr Gpi1 Gpn2 Gpr108 Gpr137 Gpr155 Gpr156 Gpr158 Gpr176 Gpr180 Gpr27 Gpr35 Gpr39 Gpr4 Gpr63 Gpr68 Gpr85 Gprin1 Gps2 Gpsm1
Gpsm2 Gpt2 Gpx1 Gpx4 Grb14 Grb2 Grep1 Grhpr Gria2 Gria4 Grid2ip Grik4 Grin1 Grin2b Grin2c Grin3a Grip1 Grk3 Grk4 Grm1 Grm2 Grm8 Grn Grp Grtp1
Grwd1 Gsk3a Gss Gstcd Gstm1 Gstm4 Gsto1 Gsto2 Gstp1 Gstz1 Gsx1 Gtf2a1 Gtf2a1l Gtf2b Gtf2h1 Gtf2h2 Gtf2h3 Gtf2h5 Gtf2i Gtf2ird1 Gtf3c1 Gtf3c2 Gtf3c3 Gtf3c4 Gtf3c5
Gtf3c6 Gtpbp10 Gtpbp2 Gtpbp6 Gtsf1 Gucd1 Gucy1a2 Guk1 Gulp1 Gusb Gxylt2 Gys1 Gzf1 H13 H1f1 H1f2 H1f3 H1f4 H1f5 H2-Q6 H2-T13 H2ac15 H2ac18 H2ac20 H2ac25
H2aj H2ax H2bc18 H2bc21 H2bc3 H2bc4 H2bc7 H2bc9 H3-3a H3c2 H4c1 H60b H6pd Habp4 Hacd1 Hace1 Hacl1 Hagh Harbi1 Haspin Haus2 Haus3 Haus4 Haus5 Haus8
Hax1 Hbp1 Hbs1l Hccs Hcfc1r1 Hcfc2 Hcn1 Hcn4 Hcrtr1 Hdac5 Hdac7 Hddc2 Hddc3 Hdgf Hdgfl3 Hdhd2 Heatr1 Heatr5a Heatr5b Heatr6 Hectd3 Hells Helq Hemk1 Hemk2
Henmt1 Hepacam2 Herc1 Herc3 Herc4 Herpud1 Hes1 Hexd Hexim2 Hgs Hgsnat Hhat Hibch Hic2 Hid1 Hif1a Hif1an Hif3a Hikeshi Hilpda Hint2 Hint3 Hip1 Hipk1 Hipk2
Hipk3 Hipk4 Hirip3 Hjurp Hlcs Hlf Hltf Hlx Hmbox1 Hmg20a Hmg20b Hmgb1 Hmgcl Hmgcr Hmgcs1 Hmgn1 Hmgn3 Hmgxb4 Hmox1 Hmx1 Hnf1a Hnrnpa0 Hnrnpa1 Hnrnpa2b1 Hnrnpab
Hnrnpdl Hnrnpf Hnrnph3 Hnrnpk Hnrnpl Hnrnpll Hnrnpm Hoga1 Homer3 Hook1 Hook2 Hook3 Hormad1 Hormad2 Hoxc10 Hoxc5 Hoxd1 Hoxd13 Hp1bp3 Hpca Hpcal1 Hpf1 Hps3 Hps4 Hps5
Hpse Hras Hrh1 Hrh3 Hs1bp3 Hs2st1 Hs3st1 Hs3st2 Hs3st5 Hs6st1 Hs6st3 Hsbp1 Hsd11b2 Hsd17b12 Hsd17b14 Hsd17b4 Hsd17b7 Hsd3b7 Hsdl1 Hsdl2 Hsf2 Hsf5 Hsh2d Hsp90ab1 Hspa12a
Hspa14 Hspa1b Hspa4 Hspa5 Hspa8 Hspbp1 Hspd1 Hspe1 Hsph1 Htatsf1 Htr1a Htr5a Htr7 Htra1 Htra2 Htra3 Hus1 Hus1b Hyal3 Hyi Hykk Hyls1 Hyou1 Iah1 Ibtk
Ica1 Ice1 Ice2 Icmt Icosl Id4 Idh1 Idh3a Idi1 Ido1 Ido2 Idua Ier3ip1 Ifi30 Ifitm3 Ifnar1 Ifrd1 Ifrd2 Ift122 Ift172 Ift20 Ift22 Ift25 Ift46 Ift52
Ift54 Ift56 Ift70a1 Ift81 Iftap Igdcc4 Igf2bp2 Igf2r Igfbp3 Igfbp4 Ighmbp2 Ighv1-67 Igsf11 Igsf9 Ihh Ikbip Ikbkb Ikbke Ikzf5 Il11ra1 Il17ra Il17rb Il1r1 Il1r2 Il22ra1
Il34 Il3ra Il4i1 Il4ra Ildr2 Ilrun Immp1l Immp2l Impa1 Impact Impdh2 Inava Incenp Ing4 Ing5 Inhca Inka2 Ino80 Ino80c Ino80d Ino80e Inpp1 Inpp4a Inpp4b Inpp5a
Inpp5e Inpp5f Inpp5k Insig1 Insig2 Insr Ints1 Ints10 Ints11 Ints12 Ints13 Ints14 Ints2 Ints3 Ints4 Ints5 Ints6 Ints7 Ints9 Ip6k1 Ip6k2 Ipmk Ipo13 Ipo5 Ipo7
Ipo8 Iqank1 Iqcc Iqcg Iqch Iqgap2 Iqsec1 Iqsec3 Irak1 Irak2 Irak3 Irak4 Irf3 Irf7 Irf9 Irx2 Isca2 Iscu Ism2 Isoc1 Isoc2b Isy1 Itfg2 Itga2 Itga2b
Itga5 Itga6 Itga8 Itga9 Itgb1 Itgb1bp1 Itgb3 Itgb4 Itgb5 Itgbl1 Itm2b Itpk1 Itpr1 Itprid2 Itprip Itsn2 Ivd Ivns1abp Izumo2 Jade1 Jade3 Jag2 Jak3 Jakmip2 Jakmip3
Jam3 Jarid2 Jcad Jkamp Jmjd1c Jmjd4 Jmjd7 Jmjd8 Jmy Josd2 Jph1 Jpt2 Jrk Jtb Jup Kalrn Kank1 Kansl1 Kansl3 Kars1 Kash5 Kat14 Kat6a Kat6b Katna1
Katnal1 Katnal2 Katnbl1 Katnip Kazald1 Kbtbd11 Kbtbd2 Kbtbd3 Kbtbd4 Kbtbd6 Kbtbd7 Kcna3 Kcna7 Kcnab2 Kcnb1 Kcnc1 Kcnc4 Kcng2 Kcnh2 Kcnh6 Kcnip1 Kcnip4 Kcnj11 Kcnj12 Kcnj6
Kcnk12 Kcnk15 Kcnk3 Kcnk6 Kcnma1 Kcnmb4 Kcnn2 Kcnn3 Kcnq1 Kcnq2 Kcnq3 Kcns2 Kcnt1 Kcp Kctd12 Kctd13 Kctd15 Kctd18 Kctd19 Kctd2 Kctd3 Kctd5 Kctd6 Kctd7 Kctd9
Kdelr1 Kdelr2 Kdelr3 Kdg4 Kdm1a Kdm2b Kdm3a Kdm3b Kdm4a Kdm4c Kdm4d Kdm5a Kdm5c Kdm7a Kdm8 Kdsr Khdc4 Khdrbs2 Khdrbs3 Khk Khnyn Khsrp Kiaa0100 Kiaa0895 Kiaa1522
Kidins220 Kif11 Kif14 Kif15 Kif16b Kif17 Kif20a Kif20b Kif21b Kif24 Kif2c Kif3b Kif5b Kif5c Kif6 Kif7 Kif9 Kifbp Kifc1 Kifc5b Kin Kirrel1 Kirrel3 Kit Kitl
Klc2 Klc3 Klf10 Klf13 Klf16 Klf2 Klf3 Klf4 Klhdc2 Klhdc3 Klhdc4 Klhdc8b Klhdc9 Klhl11 Klhl12 Klhl14 Klhl18 Klhl2 Klhl24 Klhl25 Klhl26 Klhl28 Klhl29 Klhl32 Klhl34
Klhl35 Klhl36 Klhl8 Klk1 Kmt2a Kmt2d Kmt5b Knl1 Knstrn Kntc1 Kpna3 Kpna6 Kpnb1 Kptn Krabd3 Kras Krcc1 Kremen1 Kri1 Krr1 Krt4 Krt86 Krtcap2 Krtcap3 Ksr1
Ksr2 Ktn1 Kxd1 Kyat3 L2hgdh L3hypdh L3mbtl1 L3mbtl3 Lacc1 Lactb Lama1 Lama5 Lamb2 Lamc1 Lamc3 Lamp1 Lamtor1 Lamtor2 Lamtor5 Lancl1 Lao1 Lap3 Laptm4a Large1 Large2
Larp1b Larp7 Lars1 Lars2 Las1l Lasp1 Lats1 Lats2 Lbhd1 Lca5l Lclat1 Lcmt2 Lcor Lcorl Ldah Ldb1 Ldhb Ldlr Ldlrap1 Lekr1 Lemd3 Lgals8 Lgi2 Lgi4 Lgr6
Lhcgr Lhfpl2 Lhfpl5 Lhfpl7 Lhpp Lhx3 Lhx4 Lias Liat1 Lifr Lig1 Lig3 Lig4 Limch1 Limd2 Limk1 Limk2 Lin54 Lin7b Lingo3 Liph Llgl1 Llgl2 Llph Lman1
Lman2l Lmbr1 Lmbr1l Lmbrd1 Lmf2 Lmln Lmna Lmnb1 Lmo2 Lmo4 Lmtk3 Lnpep Lnpk Lonrf2 Loxl1 Lpar1 Lpar2 Lpar3 Lpcat1 Lpcat2 Lpcat3 Lpgat1 Lpin1 Lrba Lrch3
Lrch4 Lrfn2 Lrfn5 Lrguk Lrif1 Lrig2 Lrmda Lrp10 Lrp11 Lrp12 Lrp2 Lrp3 Lrpap1 Lrpprc Lrr1 Lrrc1 Lrrc14 Lrrc15 Lrrc24 Lrrc27 Lrrc28 Lrrc31 Lrrc34 Lrrc36 Lrrc3c
Lrrc40 Lrrc41 Lrrc42 Lrrc51 Lrrc56 Lrrc57 Lrrc59 Lrrc61 Lrrc71 Lrrc74b Lrrc75a Lrrc8a Lrrc8b Lrrc8c Lrrc8d Lrrc9 Lrrcc1 Lrrfip2 Lrriq3 Lrriq4 Lrrtm3 Lrsam1 Lsg1 Lsm1 Lsm10
Lsm14a Lsm14b Lsm2 Lsm4 Lsm5 Lsm6 Lsm8 Lsr Lta4h Ltbp1 Ltbp2 Ltbr LTO1 Ltv1 Luc7l Luc7l3 Luzp1 Lxn Ly6e Ly6g6c Ly75 Lynx1 Lypd6b Lypla1 Lyplal1
Lyrm1 Lyrm4 Lyrm9 Lyset Lyzl6 Lzic Lztfl1 Lztr1 Lzts1 Lzts3 M6pr Macrod1 Mad1l1 Mad2l1 Mad2l1bp Mad2l2 Madd Maea Mafa Mafb Maff Magi1 Magi2 Magi3 Magohb
Maip1 Majin Mak Mak16 Malsu1 Malt1 Maml3 Man1a2 Man1b1 Man2a1 Man2a2 Man2b2 Man2c1 Manba Manbal Map1s Map2 Map2k1 Map2k2 Map2k4 Map3k10 Map3k11 Map3k12 Map3k14 Map3k15
Map3k3 Map3k4 Map3k5 Map3k6 Map3k7 Map4 Map4k2 Map4k3 Map4k5 Map6d1 Map7d1 Mapda Mapk1 Mapk11 Mapk14 Mapk1ip1l Mapk3 Mapk4 Mapk6 Mapk8ip1 Mapk8ip2 Mapk8ip3 Mapkbp1 Mapre3 Mapt
Marchf1 Marchf10 Marchf2 Marchf3 Marchf4 Marchf6 Marchf7 Marchf8 Marcksl1 Marf1 Mark3 Mark4 Mars1 Mars2 Marveld2 Maskbp3 Mast1 Mast2 Mast3 Mast4 Mastl Mat2a Mat2b Matcap1 Matk
Matn3 Matn4 Matr3 Mbd4 Mblac1 Mblac2 Mbnl1 Mbnl2 Mc1r Mc3r Mcat Mccc1 Mccc2 Mcee Mcf2l Mcfd2 Mcidas Mcm3 Mcm3ap Mcm4 Mcm7 Mcmbp Mcoln1 Mcph1 Mcur1
Mdc1 Mdga2 Mdh1b Mdh2 Mdm2 Mdm4 Mdn1 Mea1 Meaf6 Mecr Med10 Med12 Med12l Med13 Med16 Med17 Med18 Med19 Med20 Med24 Med25 Med28 Med29 Med30 Med31
Med4 Med6 Med8 Med9 Mef2a Megf10 Megf8 Megf9 Mei4 Meiob Meioc Meis1 Meis2 Meis3 Meltf Memo1 Mest Met Metap1 Metap1d Metrn Mettl1 Mettl13 Mettl14 Mettl15
Mettl16 Mettl17 Mettl18 Mettl2 Mettl21a Mettl22 Mettl25 Mettl4 Mettl5 Mettl6 Mettl9 Mex3a Mex3b Mex3d Mfap1a Mfap1b Mfap3 Mff Mfge8 Mfn2 Mfsd11 Mfsd2b Mfsd8 Mgat1 Mgat2
Mgat4b Mgat4e Mgll Mgme1 Mgmt Mgst3 Mib2 Mical1 Mical2 Micall1 Micos10 Micos13 Micu1 Micu2 Midn Mien1 Mier1 Mier3 Mif4gd Miga1 Miga2 Mims1 Mindy1 Mindy2 Mindy3
Mindy4 Mipep Mis12 Mis18a Mis18bp1 Misp3 Mitd1 Mitf Mkks Mkln1 Mknk1 Mkrn2 Mkrn3 Mks1 Mlec Mlf2 Mlh1 Mlh3 Mlkl Mllt1 Mllt10 Mllt11 Mllt3 Mlst8 Mlxipl
Mmab Mmachc Mmadhc Mmgt2 Mmp11 Mmp15 Mms19 Mnat1 Mnd1 Mnt Moap1 Mob1b Mob3b Mob3c Mob4 Mocs1 Mocs3 Mon1a Morc1 Morc2a Morc2b Morc3 Morn1 Morn2 Morn5
Mosmo Mospd3 Mpc1 Mpc2 Mphosph10 Mphosph6 Mphosph8 Mpi Mplkip Mpnd Mpp1 Mpp7 Mprip Mpst Mpz Mpzl3 Mrap2 Mras Mrc2 Mreg Mrgbp Mrm1 Mrm2 Mrm3 Mrnip

Transcription factor: Wdr43 (WD repeat domain 43)
